microRNA set: cellular protein localization
Species: Mus musculus
Database: miEAA, miRPathDB GO Biological process mature

microRNAs (7):
mmu-miR-135a-5p, mmu-miR-135b-5p, mmu-miR-1a-3p, mmu-miR-466b-5p, mmu-miR-466c-5p, mmu-miR-466o-5p, mmu-miR-615-5p
